Compound: valdecoxib
Species: Homo sapiens
Database: DrugCentral

Targets (17):
- CA1 (carbonic anhydrase 1): pKi 4.27; enzyme
- CA12 (carbonic anhydrase 12): pKi 7.89; enzyme
- CA13 (carbonic anhydrase 13): pKi 6.37; enzyme
- CA14 (carbonic anhydrase 14): pKi 6.97; enzyme
- CA2 (carbonic anhydrase 2): pIC50 7.37; enzyme
- CA3 (carbonic anhydrase 3): pKi 4.11; enzyme
- CA4 (carbonic anhydrase 4): pKi 5.87; enzyme
- CA5A (carbonic anhydrase 5A): pKi 6.04; enzyme
- CA5B (carbonic anhydrase 5B): pKi 7.06; enzyme
- CA6 (carbonic anhydrase 6): pKi 6.24; enzyme
- CA7 (carbonic anhydrase 7): pKi 5.41; enzyme
- CA9 (carbonic anhydrase 9): pIC50 7.57; enzyme
- HTR2B (5-hydroxytryptamine receptor 2B): pKi 5.736; gpcr
- MT-CO2 (mitochondrially encoded cytochrome c oxidase II): pIC50 5.96; enzyme
- PTGS1 (prostaglandin-endoperoxide synthase 1): pIC50 4.57; enzyme
- PTGS2 (prostaglandin-endoperoxide synthase 2): inhibitor; mechanism of action; pIC50 8.3; enzyme
- SLC6A2 (solute carrier family 6 member 2): pKi 5.537; transporter
